Organism: Homo sapiens
Source: Probes & Drugs

Targets (21):
- GABRP (gamma-aminobutyric acid type A receptor subunit pi): biochemical pActivity 5.85
- GABRB2 (gamma-aminobutyric acid type A receptor subunit beta2): biochemical pActivity 5.85
- GABRA6 (gamma-aminobutyric acid type A receptor subunit alpha6): biochemical pActivity 5.85
- GABRA3 (gamma-aminobutyric acid type A receptor subunit alpha3): biochemical pActivity 5.85
- GABRA2 (gamma-aminobutyric acid type A receptor subunit alpha2): biochemical pActivity 5.85
- GABRE (gamma-aminobutyric acid type A receptor subunit epsilon): biochemical pActivity 5.85
- CHRM4 (cholinergic receptor muscarinic 4): biochemical pActivity 5.51
- GABRG2 (gamma-aminobutyric acid type A receptor subunit gamma2): biochemical pActivity 5.85
- CHRM5 (cholinergic receptor muscarinic 5): biochemical pActivity 5.51
- GABRB1 (gamma-aminobutyric acid type A receptor subunit beta1): biochemical pActivity 5.85
- GABRD (gamma-aminobutyric acid type A receptor subunit delta): biochemical pActivity 5.85
- GABRA4 (gamma-aminobutyric acid type A receptor subunit alpha4): biochemical pActivity 5.85
- GABRG3 (gamma-aminobutyric acid type A receptor subunit gamma3): biochemical pActivity 5.85
- CHRM3 (cholinergic receptor muscarinic 3): biochemical pActivity 5.51
- GABRQ (gamma-aminobutyric acid type A receptor subunit theta): biochemical pActivity 5.85
- GABRB3 (gamma-aminobutyric acid type A receptor subunit beta3): biochemical pActivity 5.85
- CHRM2 (cholinergic receptor muscarinic 2): biochemical pActivity 5.51
- GABRA1 (gamma-aminobutyric acid type A receptor subunit alpha1): biochemical pActivity 5.85
- GABRA5 (gamma-aminobutyric acid type A receptor subunit alpha5): biochemical pActivity 5.85
- CHRM1 (cholinergic receptor muscarinic 1): biochemical pActivity 5.51
- GABRG1 (gamma-aminobutyric acid type A receptor subunit gamma1): biochemical pActivity 5.85

Compound: PD181456
